purine nucleoside binding (GO:0001883)
Mus musculus, miEAA, GO Annotations indirect mature

microRNAs (1):
mmu-miR-425-5p
